# Rho protein signal transduction (GO:0007266)

Organism: Homo sapiens
Source: miEAA, GO Annotations indirect mature

microRNAs (873):
hsa-let-7a-5p, hsa-let-7b-5p, hsa-let-7c-5p, hsa-let-7d-5p, hsa-let-7e-5p, hsa-let-7f-5p, hsa-let-7g-5p, hsa-let-7i-5p, hsa-miR-1-3p, hsa-miR-100-5p, hsa-miR-101-3p, hsa-miR-103a-3p, hsa-miR-106a-5p, hsa-miR-106b-5p, hsa-miR-107, hsa-miR-1183, hsa-miR-1199-5p, hsa-miR-1207-5p, hsa-miR-122-5p, hsa-miR-1225-3p, hsa-miR-1227-5p, hsa-miR-1228-3p, hsa-miR-1233-5p, hsa-miR-1236-5p, hsa-miR-124-3p,
hsa-miR-1247-3p, hsa-miR-1250-3p, hsa-miR-1252-3p, hsa-miR-1253, hsa-miR-1255b-2-3p, hsa-miR-125a-3p, hsa-miR-125a-5p, hsa-miR-125b-5p, hsa-miR-126-3p, hsa-miR-1265, hsa-miR-1266-3p, hsa-miR-1266-5p, hsa-miR-1273h-3p, hsa-miR-1273h-5p, hsa-miR-1275, hsa-miR-1277-5p, hsa-miR-128-1-5p, hsa-miR-128-2-5p, hsa-miR-128-3p, hsa-miR-1281, hsa-miR-129-5p, hsa-miR-1293, hsa-miR-1294, hsa-miR-1295b-5p, hsa-miR-1296-5p,
hsa-miR-1301-3p, hsa-miR-1304-3p, hsa-miR-1305, hsa-miR-130a-3p, hsa-miR-130b-3p, hsa-miR-1321, hsa-miR-1323, hsa-miR-133a-3p, hsa-miR-133a-5p, hsa-miR-133b, hsa-miR-1343-3p, hsa-miR-1343-5p, hsa-miR-135a-5p, hsa-miR-138-1-3p, hsa-miR-138-5p, hsa-miR-139-5p, hsa-miR-140-3p, hsa-miR-141-3p, hsa-miR-141-5p, hsa-miR-142-3p, hsa-miR-143-3p, hsa-miR-143-5p, hsa-miR-144-5p, hsa-miR-145-5p, hsa-miR-1468-3p,
hsa-miR-146a-5p, hsa-miR-146b-5p, hsa-miR-1470, hsa-miR-147a, hsa-miR-148a-3p, hsa-miR-148b-3p, hsa-miR-149-3p, hsa-miR-149-5p, hsa-miR-150-5p, hsa-miR-151a-5p, hsa-miR-151b, hsa-miR-153-5p, hsa-miR-1538, hsa-miR-154-5p, hsa-miR-155-5p, hsa-miR-15a-5p, hsa-miR-15b-5p, hsa-miR-16-5p, hsa-miR-17-5p, hsa-miR-181a-3p, hsa-miR-181a-5p, hsa-miR-181b-5p, hsa-miR-181c-5p, hsa-miR-181d-5p, hsa-miR-1827,
hsa-miR-183-5p, hsa-miR-184, hsa-miR-185-5p, hsa-miR-186-3p, hsa-miR-186-5p, hsa-miR-18a-3p, hsa-miR-1908-5p, hsa-miR-1909-3p, hsa-miR-190a-3p, hsa-miR-1910-3p, hsa-miR-1912-3p, hsa-miR-1914-3p, hsa-miR-1915-3p, hsa-miR-192-5p, hsa-miR-193a-3p, hsa-miR-193a-5p, hsa-miR-193b-3p, hsa-miR-195-5p, hsa-miR-197-5p, hsa-miR-1972, hsa-miR-198, hsa-miR-19a-3p, hsa-miR-19a-5p, hsa-miR-19b-1-5p, hsa-miR-19b-2-5p,
hsa-miR-19b-3p, hsa-miR-200a-3p, hsa-miR-200a-5p, hsa-miR-200b-3p, hsa-miR-200b-5p, hsa-miR-200c-3p, hsa-miR-202-3p, hsa-miR-202-5p, hsa-miR-203a-3p, hsa-miR-204-5p, hsa-miR-2053, hsa-miR-2054, hsa-miR-208a-5p, hsa-miR-208b-5p, hsa-miR-20a-5p, hsa-miR-20b-5p, hsa-miR-21-5p, hsa-miR-210-3p, hsa-miR-211-3p, hsa-miR-211-5p, hsa-miR-2110, hsa-miR-2113, hsa-miR-2114-3p, hsa-miR-2114-5p, hsa-miR-2115-3p,
hsa-miR-215-3p, hsa-miR-215-5p, hsa-miR-216b-5p, hsa-miR-218-1-3p, hsa-miR-218-5p, hsa-miR-219b-3p, hsa-miR-22-3p, hsa-miR-221-3p, hsa-miR-221-5p, hsa-miR-222-3p, hsa-miR-223-3p, hsa-miR-2276-5p, hsa-miR-2278, hsa-miR-2355-5p, hsa-miR-2392, hsa-miR-23b-3p, hsa-miR-24-1-5p, hsa-miR-24-2-5p, hsa-miR-2467-3p, hsa-miR-2467-5p, hsa-miR-25-3p, hsa-miR-25-5p, hsa-miR-2682-5p, hsa-miR-26a-5p, hsa-miR-26b-5p,
hsa-miR-28-5p, hsa-miR-2861, hsa-miR-2909, hsa-miR-296-3p, hsa-miR-296-5p, hsa-miR-298, hsa-miR-29a-3p, hsa-miR-29b-1-5p, hsa-miR-29c-3p, hsa-miR-300, hsa-miR-301a-3p, hsa-miR-301b-3p, hsa-miR-302c-5p, hsa-miR-302f, hsa-miR-3064-5p, hsa-miR-3065-3p, hsa-miR-3074-5p, hsa-miR-30a-5p, hsa-miR-30b-3p, hsa-miR-30b-5p, hsa-miR-30c-1-3p, hsa-miR-30c-2-3p, hsa-miR-30c-5p, hsa-miR-30d-5p, hsa-miR-30e-5p,
hsa-miR-31-3p, hsa-miR-31-5p, hsa-miR-3119, hsa-miR-3125, hsa-miR-3127-5p, hsa-miR-3128, hsa-miR-3132, hsa-miR-3134, hsa-miR-3135a, hsa-miR-3135b, hsa-miR-3137, hsa-miR-3139, hsa-miR-3140-3p, hsa-miR-3145-3p, hsa-miR-3155a, hsa-miR-3155b, hsa-miR-3160-3p, hsa-miR-3162-5p, hsa-miR-3163, hsa-miR-3166, hsa-miR-3179, hsa-miR-3180, hsa-miR-3180-3p, hsa-miR-3180-5p, hsa-miR-3183,
hsa-miR-3184-5p, hsa-miR-3187-3p, hsa-miR-3188, hsa-miR-3190-3p, hsa-miR-3190-5p, hsa-miR-3191-5p, hsa-miR-3196, hsa-miR-3197, hsa-miR-3198, hsa-miR-3202, hsa-miR-320a-3p, hsa-miR-320b, hsa-miR-320c, hsa-miR-323b-5p, hsa-miR-324-5p, hsa-miR-328-5p, hsa-miR-329-3p, hsa-miR-330-5p, hsa-miR-331-3p, hsa-miR-331-5p, hsa-miR-335-3p, hsa-miR-335-5p, hsa-miR-337-3p, hsa-miR-340-5p, hsa-miR-342-5p,
hsa-miR-346, hsa-miR-34a-5p, hsa-miR-34b-5p, hsa-miR-34c-5p, hsa-miR-3529-5p, hsa-miR-3605-5p, hsa-miR-361-3p, hsa-miR-361-5p, hsa-miR-3611, hsa-miR-3612, hsa-miR-3613-3p, hsa-miR-3614-3p, hsa-miR-3617-3p, hsa-miR-362-3p, hsa-miR-3622a-5p, hsa-miR-363-3p, hsa-miR-363-5p, hsa-miR-3646, hsa-miR-3651, hsa-miR-3652, hsa-miR-3657, hsa-miR-3658, hsa-miR-3662, hsa-miR-3664-3p, hsa-miR-3666,
hsa-miR-367-5p, hsa-miR-3675-5p, hsa-miR-3677-3p, hsa-miR-3678-3p, hsa-miR-3680-3p, hsa-miR-3688-3p, hsa-miR-3689a-3p, hsa-miR-3689b-3p, hsa-miR-3689c, hsa-miR-369-3p, hsa-miR-3714, hsa-miR-373-3p, hsa-miR-374a-5p, hsa-miR-374b-5p, hsa-miR-374c-5p, hsa-miR-375-3p, hsa-miR-377-5p, hsa-miR-379-3p, hsa-miR-379-5p, hsa-miR-380-3p, hsa-miR-382-3p, hsa-miR-383-3p, hsa-miR-3910, hsa-miR-3911, hsa-miR-3912-5p,
hsa-miR-3913-3p, hsa-miR-3914, hsa-miR-3916, hsa-miR-3918, hsa-miR-3919, hsa-miR-3924, hsa-miR-3926, hsa-miR-3927-5p, hsa-miR-3928-3p, hsa-miR-3929, hsa-miR-3934-5p, hsa-miR-3936, hsa-miR-3937, hsa-miR-3973, hsa-miR-3975, hsa-miR-3976, hsa-miR-3978, hsa-miR-410-3p, hsa-miR-410-5p, hsa-miR-411-3p, hsa-miR-412-3p, hsa-miR-421, hsa-miR-423-5p, hsa-miR-424-3p, hsa-miR-424-5p,
hsa-miR-4251, hsa-miR-4257, hsa-miR-4262, hsa-miR-4265, hsa-miR-4270, hsa-miR-4271, hsa-miR-4282, hsa-miR-4283, hsa-miR-4284, hsa-miR-429, hsa-miR-4295, hsa-miR-4296, hsa-miR-4300, hsa-miR-4307, hsa-miR-4309, hsa-miR-4310, hsa-miR-4313, hsa-miR-4316, hsa-miR-4319, hsa-miR-432-5p, hsa-miR-4322, hsa-miR-4323, hsa-miR-4324, hsa-miR-4326, hsa-miR-4328,
hsa-miR-433-5p, hsa-miR-4330, hsa-miR-4423-3p, hsa-miR-4424, hsa-miR-4430, hsa-miR-4431, hsa-miR-4433a-3p, hsa-miR-4434, hsa-miR-4435, hsa-miR-4436b-3p, hsa-miR-4437, hsa-miR-4441, hsa-miR-4443, hsa-miR-4446-3p, hsa-miR-4446-5p, hsa-miR-4450, hsa-miR-4451, hsa-miR-4455, hsa-miR-4456, hsa-miR-4458, hsa-miR-4463, hsa-miR-4464, hsa-miR-4468, hsa-miR-4469, hsa-miR-4476,
hsa-miR-4478, hsa-miR-4483, hsa-miR-4493, hsa-miR-4494, hsa-miR-4495, hsa-miR-449a, hsa-miR-449b-5p, hsa-miR-449c-5p, hsa-miR-4500, hsa-miR-4503, hsa-miR-4505, hsa-miR-4508, hsa-miR-450b-5p, hsa-miR-4512, hsa-miR-4514, hsa-miR-4516, hsa-miR-4517, hsa-miR-4518, hsa-miR-4519, hsa-miR-4520-2-3p, hsa-miR-4520-3p, hsa-miR-4524a-3p, hsa-miR-4524b-3p, hsa-miR-4525, hsa-miR-4529-5p,
hsa-miR-4533, hsa-miR-4534, hsa-miR-4537, hsa-miR-454-3p, hsa-miR-454-5p, hsa-miR-455-3p, hsa-miR-4632-3p, hsa-miR-4632-5p, hsa-miR-4638-5p, hsa-miR-4639-3p, hsa-miR-4640-5p, hsa-miR-4649-3p, hsa-miR-4649-5p, hsa-miR-4650-3p, hsa-miR-4651, hsa-miR-4653-3p, hsa-miR-4662a-5p, hsa-miR-4664-5p, hsa-miR-4665-5p, hsa-miR-4667-3p, hsa-miR-4668-5p, hsa-miR-4669, hsa-miR-4670-3p, hsa-miR-4674, hsa-miR-4675,
hsa-miR-4681, hsa-miR-4684-5p, hsa-miR-4685-5p, hsa-miR-4687-3p, hsa-miR-4688, hsa-miR-4692, hsa-miR-4695-3p, hsa-miR-4695-5p, hsa-miR-4707-5p, hsa-miR-4710, hsa-miR-4711-5p, hsa-miR-4714-5p, hsa-miR-4720-5p, hsa-miR-4721, hsa-miR-4722-5p, hsa-miR-4723-3p, hsa-miR-4723-5p, hsa-miR-4725-3p, hsa-miR-4725-5p, hsa-miR-4726-3p, hsa-miR-4726-5p, hsa-miR-4728-5p, hsa-miR-4729, hsa-miR-4736, hsa-miR-4739,
hsa-miR-4741, hsa-miR-4745-3p, hsa-miR-4747-5p, hsa-miR-4751, hsa-miR-4753-5p, hsa-miR-4755-3p, hsa-miR-4755-5p, hsa-miR-4756-5p, hsa-miR-4757-5p, hsa-miR-4761-3p, hsa-miR-4763-3p, hsa-miR-4763-5p, hsa-miR-4765, hsa-miR-4768-3p, hsa-miR-4768-5p, hsa-miR-4771, hsa-miR-4772-3p, hsa-miR-4775, hsa-miR-4779, hsa-miR-4781-5p, hsa-miR-4783-3p, hsa-miR-4786-3p, hsa-miR-4786-5p, hsa-miR-4787-5p, hsa-miR-4789-5p,
hsa-miR-4793-5p, hsa-miR-4799-3p, hsa-miR-483-3p, hsa-miR-483-5p, hsa-miR-484, hsa-miR-485-5p, hsa-miR-486-3p, hsa-miR-486-5p, hsa-miR-489-3p, hsa-miR-489-5p, hsa-miR-490-3p, hsa-miR-491-5p, hsa-miR-492, hsa-miR-493-3p, hsa-miR-493-5p, hsa-miR-494-3p, hsa-miR-494-5p, hsa-miR-497-5p, hsa-miR-499a-3p, hsa-miR-499b-3p, hsa-miR-5001-3p, hsa-miR-5006-3p, hsa-miR-5007-3p, hsa-miR-500b-3p, hsa-miR-5010-3p,
hsa-miR-5010-5p, hsa-miR-5011-5p, hsa-miR-504-3p, hsa-miR-504-5p, hsa-miR-506-3p, hsa-miR-507, hsa-miR-5088-3p, hsa-miR-5088-5p, hsa-miR-5089-3p, hsa-miR-5091, hsa-miR-5093, hsa-miR-510-5p, hsa-miR-511-3p, hsa-miR-512-5p, hsa-miR-513c-5p, hsa-miR-514a-3p, hsa-miR-514b-3p, hsa-miR-514b-5p, hsa-miR-515-5p, hsa-miR-518a-5p, hsa-miR-5193, hsa-miR-5194, hsa-miR-5196-3p, hsa-miR-5196-5p, hsa-miR-519a-3p,
hsa-miR-519b-3p, hsa-miR-519c-3p, hsa-miR-519d-3p, hsa-miR-519d-5p, hsa-miR-519e-5p, hsa-miR-520a-5p, hsa-miR-520g-3p, hsa-miR-520h, hsa-miR-525-5p, hsa-miR-526b-3p, hsa-miR-527, hsa-miR-539-5p, hsa-miR-541-3p, hsa-miR-543, hsa-miR-544a, hsa-miR-548a-5p, hsa-miR-548aa, hsa-miR-548ab, hsa-miR-548ac, hsa-miR-548ad-5p, hsa-miR-548ae-3p, hsa-miR-548ae-5p, hsa-miR-548ah-3p, hsa-miR-548aj-3p, hsa-miR-548aj-5p,
hsa-miR-548ak, hsa-miR-548am-3p, hsa-miR-548am-5p, hsa-miR-548ap-3p, hsa-miR-548ap-5p, hsa-miR-548aq-3p, hsa-miR-548aq-5p, hsa-miR-548ar-5p, hsa-miR-548as-5p, hsa-miR-548au-5p, hsa-miR-548av-3p, hsa-miR-548av-5p, hsa-miR-548aw, hsa-miR-548ay-5p, hsa-miR-548az-5p, hsa-miR-548b-5p, hsa-miR-548bb-3p, hsa-miR-548bb-5p, hsa-miR-548c-3p, hsa-miR-548c-5p, hsa-miR-548d-3p, hsa-miR-548d-5p, hsa-miR-548f-5p, hsa-miR-548g-3p, hsa-miR-548g-5p,
hsa-miR-548h-3p, hsa-miR-548h-5p, hsa-miR-548i, hsa-miR-548j-3p, hsa-miR-548j-5p, hsa-miR-548k, hsa-miR-548l, hsa-miR-548n, hsa-miR-548o-3p, hsa-miR-548o-5p, hsa-miR-548s, hsa-miR-548t-3p, hsa-miR-548t-5p, hsa-miR-548w, hsa-miR-548x-3p, hsa-miR-548x-5p, hsa-miR-548y, hsa-miR-548z, hsa-miR-552-5p, hsa-miR-553, hsa-miR-556-5p, hsa-miR-557, hsa-miR-5571-5p, hsa-miR-5582-5p, hsa-miR-5583-3p,
hsa-miR-5587-3p, hsa-miR-5587-5p, hsa-miR-5588-3p, hsa-miR-5588-5p, hsa-miR-5589-5p, hsa-miR-559, hsa-miR-5591-5p, hsa-miR-564, hsa-miR-5683, hsa-miR-569, hsa-miR-5690, hsa-miR-5692a, hsa-miR-5692b, hsa-miR-5692c, hsa-miR-5693, hsa-miR-5695, hsa-miR-5698, hsa-miR-5699-5p, hsa-miR-570-3p, hsa-miR-5703, hsa-miR-5707, hsa-miR-574-5p, hsa-miR-576-3p, hsa-miR-577, hsa-miR-5787,
hsa-miR-584-3p, hsa-miR-584-5p, hsa-miR-589-3p, hsa-miR-589-5p, hsa-miR-590-3p, hsa-miR-592, hsa-miR-593-3p, hsa-miR-595, hsa-miR-596, hsa-miR-597-5p, hsa-miR-605-3p, hsa-miR-606, hsa-miR-607, hsa-miR-6079, hsa-miR-608, hsa-miR-6081, hsa-miR-6083, hsa-miR-6086, hsa-miR-6089, hsa-miR-6090, hsa-miR-6124, hsa-miR-6132, hsa-miR-6134, hsa-miR-615-3p, hsa-miR-615-5p,
hsa-miR-6165, hsa-miR-623, hsa-miR-625-3p, hsa-miR-625-5p, hsa-miR-627-3p, hsa-miR-629-5p, hsa-miR-635, hsa-miR-637, hsa-miR-642a-5p, hsa-miR-644a, hsa-miR-6499-3p, hsa-miR-650, hsa-miR-6501-3p, hsa-miR-6504-5p, hsa-miR-6507-3p, hsa-miR-6507-5p, hsa-miR-6508-3p, hsa-miR-6509-5p, hsa-miR-6510-5p, hsa-miR-6511a-5p, hsa-miR-6511b-5p, hsa-miR-6513-3p, hsa-miR-6516-5p, hsa-miR-654-5p, hsa-miR-655-3p,
hsa-miR-655-5p, hsa-miR-657, hsa-miR-658, hsa-miR-660-3p, hsa-miR-661, hsa-miR-663a, hsa-miR-665, hsa-miR-671-5p, hsa-miR-6715b-3p, hsa-miR-6716-5p, hsa-miR-6721-5p, hsa-miR-6722-3p, hsa-miR-6726-5p, hsa-miR-6728-3p, hsa-miR-6729-5p, hsa-miR-6731-5p, hsa-miR-6732-3p, hsa-miR-6732-5p, hsa-miR-6733-3p, hsa-miR-6735-5p, hsa-miR-6736-3p, hsa-miR-6737-5p, hsa-miR-6738-5p, hsa-miR-6739-3p, hsa-miR-6741-3p,
hsa-miR-6742-5p, hsa-miR-6743-5p, hsa-miR-6744-3p, hsa-miR-6745, hsa-miR-6747-5p, hsa-miR-6749-3p, hsa-miR-6751-3p, hsa-miR-6751-5p, hsa-miR-6752-5p, hsa-miR-6753-5p, hsa-miR-6754-3p, hsa-miR-6754-5p, hsa-miR-6755-5p, hsa-miR-6756-5p, hsa-miR-6758-5p, hsa-miR-6760-5p, hsa-miR-6761-5p, hsa-miR-6762-5p, hsa-miR-6763-3p, hsa-miR-6764-5p, hsa-miR-6765-5p, hsa-miR-6766-5p, hsa-miR-6768-3p, hsa-miR-6768-5p, hsa-miR-6769a-3p,
hsa-miR-6769a-5p, hsa-miR-6769b-3p, hsa-miR-6769b-5p, hsa-miR-6770-5p, hsa-miR-6773-3p, hsa-miR-6774-3p, hsa-miR-6774-5p, hsa-miR-6778-3p, hsa-miR-6778-5p, hsa-miR-6779-5p, hsa-miR-6780a-5p, hsa-miR-6780b-5p, hsa-miR-6782-5p, hsa-miR-6783-3p, hsa-miR-6783-5p, hsa-miR-6785-5p, hsa-miR-6786-3p, hsa-miR-6787-3p, hsa-miR-6787-5p, hsa-miR-6788-5p, hsa-miR-6791-3p, hsa-miR-6793-3p, hsa-miR-6794-3p, hsa-miR-6795-5p, hsa-miR-6799-5p,
hsa-miR-6800-3p, hsa-miR-6801-5p, hsa-miR-6803-5p, hsa-miR-6804-5p, hsa-miR-6805-5p, hsa-miR-6808-5p, hsa-miR-6809-3p, hsa-miR-6811-3p, hsa-miR-6811-5p, hsa-miR-6812-5p, hsa-miR-6814-5p, hsa-miR-6816-3p, hsa-miR-6816-5p, hsa-miR-6818-3p, hsa-miR-6818-5p, hsa-miR-6819-5p, hsa-miR-6823-3p, hsa-miR-6825-5p, hsa-miR-6826-5p, hsa-miR-6827-5p, hsa-miR-6828-5p, hsa-miR-6829-3p, hsa-miR-6832-5p, hsa-miR-6833-3p, hsa-miR-6836-3p,
hsa-miR-6836-5p, hsa-miR-6837-3p, hsa-miR-6837-5p, hsa-miR-6838-3p, hsa-miR-6838-5p, hsa-miR-6840-3p, hsa-miR-6842-3p, hsa-miR-6842-5p, hsa-miR-6845-3p, hsa-miR-6845-5p, hsa-miR-6847-3p, hsa-miR-6847-5p, hsa-miR-6852-5p, hsa-miR-6856-5p, hsa-miR-6857-5p, hsa-miR-6859-5p, hsa-miR-6866-5p, hsa-miR-6867-5p, hsa-miR-6868-5p, hsa-miR-6870-5p, hsa-miR-6876-5p, hsa-miR-6877-5p, hsa-miR-6878-5p, hsa-miR-6879-3p, hsa-miR-6879-5p,
hsa-miR-6880-5p, hsa-miR-6881-5p, hsa-miR-6882-5p, hsa-miR-6883-5p, hsa-miR-6884-5p, hsa-miR-6885-5p, hsa-miR-6887-3p, hsa-miR-6887-5p, hsa-miR-6888-5p, hsa-miR-6890-3p, hsa-miR-6892-3p, hsa-miR-6893-5p, hsa-miR-6894-5p, hsa-miR-6895-3p, hsa-miR-7-1-3p, hsa-miR-7-2-3p, hsa-miR-7-5p, hsa-miR-708-5p, hsa-miR-7106-5p, hsa-miR-7109-5p, hsa-miR-7110-3p, hsa-miR-7110-5p, hsa-miR-7111-5p, hsa-miR-7112-3p, hsa-miR-7113-5p,
hsa-miR-7150, hsa-miR-7152-5p, hsa-miR-7153-5p, hsa-miR-7154-3p, hsa-miR-7157-5p, hsa-miR-7158-5p, hsa-miR-7159-3p, hsa-miR-7160-5p, hsa-miR-7162-3p, hsa-miR-744-5p, hsa-miR-764, hsa-miR-765, hsa-miR-766-5p, hsa-miR-769-5p, hsa-miR-770-5p, hsa-miR-7843-5p, hsa-miR-7847-3p, hsa-miR-7849-3p, hsa-miR-7854-3p, hsa-miR-7977, hsa-miR-8054, hsa-miR-8068, hsa-miR-8073, hsa-miR-8077, hsa-miR-8082,
hsa-miR-8085, hsa-miR-8087, hsa-miR-8485, hsa-miR-873-5p, hsa-miR-877-3p, hsa-miR-877-5p, hsa-miR-887-5p, hsa-miR-889-3p, hsa-miR-891a-3p, hsa-miR-891a-5p, hsa-miR-892a, hsa-miR-892c-5p, hsa-miR-920, hsa-miR-922, hsa-miR-92a-2-5p, hsa-miR-92a-3p, hsa-miR-93-5p, hsa-miR-939-5p, hsa-miR-940, hsa-miR-943, hsa-miR-95-5p, hsa-miR-9500, hsa-miR-98-5p
